Organism: Bos taurus
Source: Gene Ontology annotations
Aspect: molecular function
Evidence codes: IBA biological aspect of ancestor; IEA electronic annotation; ISS sequence or structural similarity

Genes annotated directly (1):
- HMBS: enables, IEA; ISS; IBA

GO term: hydroxymethylbilane synthase activity
Catalysis of the reaction: H2O + 4 porphobilinogen = hydroxymethylbilane + 4 NH4.
Identifier: GO:0004418
Parent terms: is a transferase activity, transferring alkyl or aryl (other than methyl) groups
